GO term: carboxylic acid biosynthetic process
Species: Sus scrofa
Database: Gene Ontology annotations
Description: The chemical reactions and pathways resulting in the formation of carboxylic acids, any organic acid containing one or more carboxyl (-COOH) groups.
Identifier: GO:0046394
Synonyms: carboxylic acid anabolism; carboxylic acid biosynthesis; carboxylic acid formation; carboxylic acid synthesis
Parent terms: is a carboxylic acid metabolic process; is a small molecule biosynthetic process
Child terms with annotated genes: sulfur amino acid biosynthetic process (8); UDP-glucuronate biosynthetic process (1); alanine biosynthetic process (1); serine family amino acid biosynthetic process (11); aromatic amino acid biosynthetic process (2); L-ascorbic acid biosynthetic process (3); carnosine biosynthetic process (1); dicarboxylic acid biosynthetic process (11); N-acetylneuraminate biosynthetic process (3); icosanoid biosynthetic process (21); monocarboxylic acid biosynthetic process (100); proteinogenic amino acid biosynthetic process (40); non-proteinogenic amino acid biosynthetic process (9)
Aspect: biological process
Evidence codes: IEA electronic annotation

Genes annotated directly (1):
- MTHFD1L (methylenetetrahydrofolate dehydrogenase (NADP+ dependent) 1 like): involved in, IEA

Further genes annotated to more specific terms (162):
A0A8W4FIF9, ABCD1, ABCD2, ABCD3, ABHD1, ABHD2, ABHD3, ACACA, ACACB, ACLY, ACOT8, ACOX2, ACSBG1, ACSBG2, ACSF3, ACSL4, ACSM3, ACSM4, ACSM5, AGXT, AGXT2, AKR1A1, AKR1D1, ALDH18A1, ALDH1A1,
ALDH1A2, ALDH1A3, ALOX12, ALOX12B, ALOX15, ALOX15B, ALOX5, ALOX5AP, ALOXE3, ASL, ASNS, ASPA, ASS1, BAAT, BDKRB1, BHMT, CARNS1, CBR4, CBS, CD74, CTH, CTHRC1, CYP27A1, CYP39A1, CYP7A1,
CYP7B1, CYP8B1, DAO, DECR2, DHRS9, DPYD, EHHADH, ELOVL1, ELOVL2, ELOVL3, ELOVL4, ELOVL5, ELOVL6, ELOVL7, FADS1, FADS2, FADS3, FASN, FOLH1B, GAD1, GAD2, GAMT, GATM, GGT1, GGT5,
GLS, GLUL, GNE, GOT1, GOT1L1, GOT2, GPT2, GULO, HAAO, HACD1, HACD2, HACD3, HACD4, HOGA1, HSD17B10, HSD17B4, HSD17B8, HTD2, IDO1, INS, KMO, KYNU, LIAS, LIPC, LIPG,
LOC100510957, LOC100739163, LOC110261667, LPL, LTA4H, LTC4S, MCAT, ME3, MGST2, MIF, MLYCD, MTHFD1, MTHFD2, MTHFR, MTR, MTRR, NAGS, NANP, NANS, NDUFAB1, NIT2, NOXRED1, OAT, OTC, OXSM,
PAH, PCBD1, PHGDH, PLA2G1B, PLA2G5, PNLIP, PNLIPRP1, PNLIPRP2, PNLIPRP3, PNPLA8, PRXL2B, PSAT1, PSPH, PTGDS, PTGES2, PTGES3, PTGIS, PTGS1, PTGS2, PYCR1, PYCR2, PYCR3, RBP1, RGN, SCD,
SEPHS1, SEPHS2, SGSM2, SHMT1, SHMT2, SLC27A5, TBXAS1, TECR, TECRL, THA1, UGDH, UPB1
